# negative regulation of L-leucine import across plasma membrane

Organism: Nakaseomyces glabratus CBS 138
Source: Gene Ontology annotations
Aspect: biological process
Evidence codes: IEA electronic annotation

Any process that stops, prevents or reduces the frequency, rate or extent of L-leucine import across plasma membrane.

Genes annotated directly (1):
- RSP5 (NEDD4 family E3 ubiquitin-protein ligase): acts upstream of or within, IEA

Identifier: GO:1905533
Synonyms: down regulation of L-leucine import into cell; down-regulation of L-leucine import into cell; downregulation of L-leucine import into cell; negative regulation of L-leucine import into cell
Parent terms: is a negative regulation of organic acid transport; is a negative regulation of transmembrane transport; is a negative regulation of amino acid transport; is a regulation of L-leucine import across plasma membrane
Regulates: negatively regulates L-leucine import across plasma membrane
